Synaptic term: presynaptic cytoskeleton organization
Species: Homo sapiens
Database: SynGO expert annotations, shown on human orthologs
Identifier: GO:0099187
Parent terms: under synapse organization
Child terms with annotated genes: presynaptic actin cytoskeleton organization (8)

Genes annotated directly (1):
- CLASP2 (cytoplasmic linker associated protein 2): (Cultured neurons, Over-expression, RNAi / shRNA, Confocal, Whole-cell patch clamp, Electron Microscopy) PMID 23035100

Further genes annotated to more specific terms (8):
ABI1, ABI2, ARHGEF7, CAP2, DAAM1, PCLO, PFN2, TLN2
